# CCDC97

Organism: Homo sapiens
Source: miEAA, miRTarBase mature

microRNAs (2):
hsa-let-7e-5p, hsa-miR-484
